Compound: US9682983, 1
Species: Homo sapiens
Database: Probes & Drugs

Targets (6):
- ACVR1 (activin A receptor type 1): biochemical pActivity 7.47
- ACVR1B (activin A receptor type 1B): biochemical pActivity 4.88
- ACVRL1 (activin A receptor like type 1): biochemical pActivity 7.02
- BMPR1A (bone morphogenetic protein receptor type 1A): biochemical pActivity 6.45
- BMPR1B (bone morphogenetic protein receptor type 1B): biochemical pActivity 6.14
- TGFBR1 (transforming growth factor beta receptor 1): biochemical pActivity 4.69
